# ocular rupture

Organism: Mus musculus
Source: Mouse Genome Informatics, Mammalian Phenotype annotations of single-gene genotypes

tearing of the tissues of the eye

Genes whose perturbation gives this phenotype (1):
- Crygd (crystallin, gamma D): Crygd<L23>/Crygd<L23> PMID:17652744

Identifier: MP:0006225
Parent terms: is a abnormal eye morphology
